acrosomal matrix
Homo sapiens, Gene Ontology annotations

A structural framework, or 'dense core' at the interior of an acrosome. May regulate the distribution of hydrolases within the acrosome and their release during the acrosome reaction.

Identifier: GO:0043159
Parent terms: is a cellular anatomical structure; part of acrosomal vesicle; part of vacuole
Aspect: cellular component
Evidence codes: IBA biological aspect of ancestor; IDA direct assay; IEA electronic annotation; IMP mutant phenotype; TAS traceable author statement

Genes annotated directly (4):
- ACR (acrosin): located in, TAS PMID:12398221
- CYLC1 (cylicin 1): is active in, IBA | located in, IMP PMID:38013430; IDA PMID:8354692
- DLD (dihydrolipoamide dehydrogenase): located in, IEA
- SPACA3 (sperm acrosome associated 3): located in, IDA PMID:12606493
